TBX1 (T-box transcription factor 1)
Homo sapiens, ChEA3 tissue library, cervix

Content: genes co-expressed with the factor in samples of this tissue

Co-expressed genes (300):
PHYHIP, PUS1, MPST, PITX3, POLRMT, RHBDD3, PRMT7, ROR2, PPRC1, BMP2, FBXO46, SLC45A4, RHOV, ZACN, PPP2R3B, FADS3, CITED4, AARS2, DUS3L, TXNRD2, CARD10, LAMC3, LATS2, P2RY6, DHX30,
TRMT2A, ARHGAP39, SLC29A2, PRSS56, AC009133.22, MTARC1, PDCD11, FOXRED2, MYBBP1A, COMTD1, ELAC2, GAS2L1, ATAD3B, NOP56, SYT12, NKD2, MID1IP1, COQ4, KIF22, POLR3H, LRSAM1, TWNK, B4GALNT4, CES3, FBXW9,
RRP12, LRFN1, LONP1, CLUH, RPL18P13, RILP, PLIN4, DMPK, FBXO17, WNT10B, FASN, WNK2, SLC2A8, FBXL6, HSPB7, OTUD7A, POR, USP43, GNB1L, TICRR, IL17REL, SPTBN2, OBSL1, MCM5, HCN4,
PTGES2, TRMT1, ASCC2, NCKAP5L, INPP5J, MICAL3, ABCA3, SURF6, KMT2D, PELP1, MRPL23, HPDL, ZNF446, MPP3, DRG2, MGAT5B, ZNF74, AKR7A2P1, CLTCL1, MTARC2, OSBPL5, OGDHL, RTL10, GAPDHP61, G6PC3,
GPR37, QTRT1, ZNRF3, C1QTNF6, DUSP8, DHX34, SHMT1, SH3RF3, ZNF707, CRTC3, TRMU, PTDSS2, EIF4A1P8, ATP13A1, DEAF1, THOC5, STARD8, ICAM5, GPR20, THPO, AARSD1, WNT6, KCNK5, CCNO, POLG,
GPAA1, ARHGEF17, LRP5L, MIGA2, SVEP1, RPS2P35, INTS11, PLEC, TACC2, ASPNAT, TMC7, SFSWAP, SCARB1, SIK2, PFAS, C3orf22, TBC1D25, MOV10, SESN2, DYNC2I2, HERC2, C1orf159, MCAM, CEBPA, CHRD,
RP11-115A14.1, MEOX1, MTG1, NUP85, TRAF4, SCRIB, COMMD4, FOXL2, GGN, FGFR2, SEC16A, CABIN1, PRICKLE3, SELENOO, CELSR2, POLR1A, SLC6A9, ZNF696, TFAP2A, ABCF3, SLC43A2, TMEM161A, PATZ1, GCN1, CEP72,
MYO19, AC093838.4, C5AR2, ZNF335, PDIA5, RP11-204K16.1, PHF12, PWWP2B, FSTL3, IVD, RP13-39P12.2, EXOSC4, PNPLA3, CH507-42P11.8, CPSF1, YDJC, CTBP2P8, SMG9, YBX3, ANKS3, HUWE1, PLXND1, SRSF4, GRAMD4, EIF2B4,
NECAB3, KRT18P15, SPRN, NAP1L4, TENT4A, ZZEF1, TAMM41, DAGLA, POLRMTP1, GNL3L, FYN, ZGLP1, PCNX3, PTCH1, VTI1BP4, DMAP1, FLYWCH2, P2RX6, EPPK1, ZNF496, LCAT, TFAP4, MAST3, PC, VARS1,
THAP7, ZNF444, DDX51, DPF2, SLC7A5P2, AP000769.1, ESPL1, ADM2, SLC25A1, ABT1P1, LMTK3, ADAT3, KRT8P39, PLA2G3, SMPD4, NAGPA, GPR179, ATXN2, JPH2, DOC2A, ME3, SARS2, TYRO3P, GCDH, MUM1,
UBR4, CBX4, CORO6, MAMLD1, ERCC2, RP11-104C4.4, SNAPC4, MRPS5, NOM1, TOE1, DLG5, CDRT4, TBX3, ALDOAP2, RP11-378G13.2, SMPD3, SORCS2, BIN1, C1QTNF8, RPS19BP1, CHD7, BBS5, MCIDAS, ZNF324, MTG2,
SPTBN1, SAPCD2P3, NOP2, H2AZP6, GAMT, PPAN, FOXO6, RP11-192H23.4, GAPDHP51, FGD1, AP2A2, FANCA, RECQL4, RREB1, TOP3A, SH3GLB2, HOXD4, TRAPPC9, RAF1, NEURL1, SLC25A19, ACACA, PRR22, ZRSR2P1, PILRB
